microRNA set: branching involved in ureteric bud morphogenesis (GO:0001658)
Species: Homo sapiens
Database: miEAA, GO Annotations indirect mature

microRNAs (541):
hsa-let-7a-5p, hsa-let-7b-5p, hsa-let-7c-5p, hsa-let-7d-5p, hsa-let-7e-5p, hsa-let-7f-5p, hsa-let-7g-5p, hsa-let-7i-5p, hsa-miR-100-3p, hsa-miR-101-3p, hsa-miR-103a-3p, hsa-miR-106a-3p, hsa-miR-106a-5p, hsa-miR-106b-3p, hsa-miR-106b-5p, hsa-miR-107, hsa-miR-10b-3p, hsa-miR-10b-5p, hsa-miR-1180-5p, hsa-miR-1206, hsa-miR-1207-5p, hsa-miR-1208, hsa-miR-122b-3p, hsa-miR-1234-3p, hsa-miR-1236-3p,
hsa-miR-1237-5p, hsa-miR-1248, hsa-miR-1250-3p, hsa-miR-1252-5p, hsa-miR-1256, hsa-miR-125a-3p, hsa-miR-125a-5p, hsa-miR-125b-5p, hsa-miR-126-5p, hsa-miR-1266-3p, hsa-miR-1276, hsa-miR-1277-5p, hsa-miR-128-3p, hsa-miR-1284, hsa-miR-1285-3p, hsa-miR-1285-5p, hsa-miR-129-2-3p, hsa-miR-129-5p, hsa-miR-1292-3p, hsa-miR-1294, hsa-miR-1295b-5p, hsa-miR-1304-5p, hsa-miR-1305, hsa-miR-130a-3p, hsa-miR-130b-3p,
hsa-miR-132-3p, hsa-miR-1321, hsa-miR-1323, hsa-miR-133a-5p, hsa-miR-135a-5p, hsa-miR-135b-5p, hsa-miR-140-3p, hsa-miR-140-5p, hsa-miR-144-3p, hsa-miR-145-5p, hsa-miR-1468-3p, hsa-miR-146a-3p, hsa-miR-146b-5p, hsa-miR-1471, hsa-miR-147a, hsa-miR-148a-3p, hsa-miR-148a-5p, hsa-miR-148b-3p, hsa-miR-151a-5p, hsa-miR-152-3p, hsa-miR-152-5p, hsa-miR-153-3p, hsa-miR-155-3p, hsa-miR-155-5p, hsa-miR-15a-5p,
hsa-miR-15b-5p, hsa-miR-16-2-3p, hsa-miR-16-5p, hsa-miR-17-5p, hsa-miR-181a-2-3p, hsa-miR-181a-5p, hsa-miR-181c-3p, hsa-miR-1827, hsa-miR-184, hsa-miR-185-5p, hsa-miR-186-5p, hsa-miR-190a-3p, hsa-miR-1912-3p, hsa-miR-1913, hsa-miR-192-3p, hsa-miR-192-5p, hsa-miR-193a-5p, hsa-miR-193b-3p, hsa-miR-195-3p, hsa-miR-195-5p, hsa-miR-196a-3p, hsa-miR-196a-5p, hsa-miR-196b-5p, hsa-miR-1976, hsa-miR-199a-3p,
hsa-miR-199a-5p, hsa-miR-199b-3p, hsa-miR-199b-5p, hsa-miR-19a-3p, hsa-miR-19b-1-5p, hsa-miR-19b-2-5p, hsa-miR-19b-3p, hsa-miR-203a-3p, hsa-miR-204-5p, hsa-miR-205-3p, hsa-miR-205-5p, hsa-miR-20a-3p, hsa-miR-20a-5p, hsa-miR-20b-5p, hsa-miR-21-3p, hsa-miR-21-5p, hsa-miR-211-3p, hsa-miR-2116-5p, hsa-miR-2117, hsa-miR-212-3p, hsa-miR-215-5p, hsa-miR-22-5p, hsa-miR-222-3p, hsa-miR-222-5p, hsa-miR-223-5p,
hsa-miR-2276-5p, hsa-miR-2277-5p, hsa-miR-2278, hsa-miR-23a-3p, hsa-miR-24-3p, hsa-miR-2467-3p, hsa-miR-25-3p, hsa-miR-25-5p, hsa-miR-2682-5p, hsa-miR-26a-5p, hsa-miR-26b-3p, hsa-miR-26b-5p, hsa-miR-27a-3p, hsa-miR-27b-3p, hsa-miR-297, hsa-miR-29a-3p, hsa-miR-29b-3p, hsa-miR-301a-3p, hsa-miR-301a-5p, hsa-miR-301b-3p, hsa-miR-301b-5p, hsa-miR-302a-5p, hsa-miR-302b-5p, hsa-miR-302d-5p, hsa-miR-30a-3p,
hsa-miR-30b-5p, hsa-miR-30c-5p, hsa-miR-30d-3p, hsa-miR-30d-5p, hsa-miR-30e-3p, hsa-miR-3122, hsa-miR-3124-3p, hsa-miR-3127-5p, hsa-miR-3129-3p, hsa-miR-3129-5p, hsa-miR-3133, hsa-miR-3148, hsa-miR-3153, hsa-miR-3156-3p, hsa-miR-3157-5p, hsa-miR-3159, hsa-miR-3184-5p, hsa-miR-3187-5p, hsa-miR-32-3p, hsa-miR-32-5p, hsa-miR-3200-5p, hsa-miR-320a-3p, hsa-miR-320b, hsa-miR-323a-3p, hsa-miR-324-3p,
hsa-miR-325, hsa-miR-329-3p, hsa-miR-329-5p, hsa-miR-335-5p, hsa-miR-338-3p, hsa-miR-33a-3p, hsa-miR-33a-5p, hsa-miR-33b-5p, hsa-miR-340-3p, hsa-miR-342-5p, hsa-miR-345-3p, hsa-miR-345-5p, hsa-miR-34a-3p, hsa-miR-34a-5p, hsa-miR-34b-3p, hsa-miR-34b-5p, hsa-miR-34c-5p, hsa-miR-3529-3p, hsa-miR-3606-3p, hsa-miR-3609, hsa-miR-3611, hsa-miR-3613-3p, hsa-miR-362-3p, hsa-miR-362-5p, hsa-miR-363-3p,
hsa-miR-3666, hsa-miR-3667-3p, hsa-miR-367-3p, hsa-miR-3671, hsa-miR-3674, hsa-miR-3680-3p, hsa-miR-3685, hsa-miR-3686, hsa-miR-369-3p, hsa-miR-3691-3p, hsa-miR-371a-3p, hsa-miR-371a-5p, hsa-miR-371b-5p, hsa-miR-372-5p, hsa-miR-373-3p, hsa-miR-373-5p, hsa-miR-374a-5p, hsa-miR-374b-3p, hsa-miR-374b-5p, hsa-miR-374c-3p, hsa-miR-375-3p, hsa-miR-376a-3p, hsa-miR-376b-3p, hsa-miR-377-5p, hsa-miR-378a-3p,
hsa-miR-3913-5p, hsa-miR-3919, hsa-miR-3921, hsa-miR-3923, hsa-miR-3924, hsa-miR-3927-3p, hsa-miR-3929, hsa-miR-3935, hsa-miR-3940-5p, hsa-miR-3941, hsa-miR-409-3p, hsa-miR-410-3p, hsa-miR-423-5p, hsa-miR-424-5p, hsa-miR-425-5p, hsa-miR-4252, hsa-miR-4255, hsa-miR-4263, hsa-miR-4270, hsa-miR-4273, hsa-miR-4279, hsa-miR-4282, hsa-miR-4289, hsa-miR-429, hsa-miR-4291,
hsa-miR-4295, hsa-miR-4301, hsa-miR-4304, hsa-miR-4307, hsa-miR-4310, hsa-miR-4313, hsa-miR-4316, hsa-miR-4319, hsa-miR-4326, hsa-miR-4426, hsa-miR-4432, hsa-miR-4441, hsa-miR-4445-3p, hsa-miR-4446-5p, hsa-miR-4463, hsa-miR-4478, hsa-miR-448, hsa-miR-4482-3p, hsa-miR-4488, hsa-miR-4499, hsa-miR-449a, hsa-miR-449c-5p, hsa-miR-4507, hsa-miR-450a-1-3p, hsa-miR-450a-5p,
hsa-miR-450b-5p, hsa-miR-4510, hsa-miR-451a, hsa-miR-451b, hsa-miR-4524a-5p, hsa-miR-4524b-5p, hsa-miR-4530, hsa-miR-454-3p, hsa-miR-455-3p, hsa-miR-4637, hsa-miR-4643, hsa-miR-4647, hsa-miR-4649-3p, hsa-miR-4649-5p, hsa-miR-4651, hsa-miR-4653-5p, hsa-miR-4659a-3p, hsa-miR-4659a-5p, hsa-miR-4659b-3p, hsa-miR-4659b-5p, hsa-miR-466, hsa-miR-4661-3p, hsa-miR-4662b, hsa-miR-4664-5p, hsa-miR-4668-3p,
hsa-miR-4668-5p, hsa-miR-4670-3p, hsa-miR-4672, hsa-miR-4677-3p, hsa-miR-4677-5p, hsa-miR-4688, hsa-miR-4691-3p, hsa-miR-4695-3p, hsa-miR-4697-5p, hsa-miR-4699-3p, hsa-miR-4706, hsa-miR-4711-5p, hsa-miR-4721, hsa-miR-4722-5p, hsa-miR-4723-5p, hsa-miR-4724-5p, hsa-miR-4729, hsa-miR-4732-3p, hsa-miR-4739, hsa-miR-4749-5p, hsa-miR-4755-3p, hsa-miR-4755-5p, hsa-miR-4756-5p, hsa-miR-4762-5p, hsa-miR-4763-3p,
hsa-miR-4766-5p, hsa-miR-4776-3p, hsa-miR-4781-3p, hsa-miR-4789-3p, hsa-miR-4793-3p, hsa-miR-4796-3p, hsa-miR-4797-5p, hsa-miR-4799-5p, hsa-miR-484, hsa-miR-485-5p, hsa-miR-486-3p, hsa-miR-487b-3p, hsa-miR-492, hsa-miR-494-3p, hsa-miR-495-3p, hsa-miR-497-5p, hsa-miR-498-5p, hsa-miR-499b-5p, hsa-miR-5003-3p, hsa-miR-5003-5p, hsa-miR-5006-3p, hsa-miR-5006-5p, hsa-miR-5007-3p, hsa-miR-500b-3p, hsa-miR-500b-5p,
hsa-miR-501-5p, hsa-miR-5011-5p, hsa-miR-503-5p, hsa-miR-505-3p, hsa-miR-506-5p, hsa-miR-507, hsa-miR-508-5p, hsa-miR-5088-5p, hsa-miR-5090, hsa-miR-510-3p, hsa-miR-511-5p, hsa-miR-512-5p, hsa-miR-513a-3p, hsa-miR-513a-5p, hsa-miR-513c-3p, hsa-miR-513c-5p, hsa-miR-514a-3p, hsa-miR-514b-3p, hsa-miR-514b-5p, hsa-miR-516a-5p, hsa-miR-5189-5p, hsa-miR-5197-5p, hsa-miR-519d-3p, hsa-miR-526b-3p, hsa-miR-532-3p,
hsa-miR-545-3p, hsa-miR-548aa, hsa-miR-548ac, hsa-miR-548ah-5p, hsa-miR-548aj-5p, hsa-miR-548al, hsa-miR-548an, hsa-miR-548ap-3p, hsa-miR-548au-3p, hsa-miR-548aw, hsa-miR-548az-5p, hsa-miR-548b-3p, hsa-miR-548bb-3p, hsa-miR-548c-3p, hsa-miR-548d-3p, hsa-miR-548e-5p, hsa-miR-548f-5p, hsa-miR-548g-5p, hsa-miR-548h-3p, hsa-miR-548o-3p, hsa-miR-548p, hsa-miR-548t-3p, hsa-miR-548t-5p, hsa-miR-548x-5p, hsa-miR-548z,
hsa-miR-557, hsa-miR-5583-5p, hsa-miR-5584-5p, hsa-miR-5589-3p, hsa-miR-5590-5p, hsa-miR-561-3p, hsa-miR-562, hsa-miR-567, hsa-miR-5688, hsa-miR-5689, hsa-miR-5692b, hsa-miR-5692c, hsa-miR-5695, hsa-miR-5697, hsa-miR-5698, hsa-miR-570-3p, hsa-miR-5701, hsa-miR-576-5p, hsa-miR-577, hsa-miR-580-5p, hsa-miR-582-5p, hsa-miR-586, hsa-miR-595, hsa-miR-599, hsa-miR-600,
hsa-miR-603, hsa-miR-605-5p, hsa-miR-607, hsa-miR-6074, hsa-miR-608, hsa-miR-6086, hsa-miR-612, hsa-miR-6132, hsa-miR-616-5p, hsa-miR-622, hsa-miR-623, hsa-miR-627-3p, hsa-miR-629-5p, hsa-miR-642a-5p, hsa-miR-646, hsa-miR-6504-3p, hsa-miR-6507-3p, hsa-miR-6510-5p, hsa-miR-6512-3p, hsa-miR-6513-5p, hsa-miR-655-5p, hsa-miR-656-3p, hsa-miR-661, hsa-miR-665, hsa-miR-670-5p,
hsa-miR-6720-5p, hsa-miR-6721-5p, hsa-miR-6728-3p, hsa-miR-6729-5p, hsa-miR-6733-5p, hsa-miR-6734-3p, hsa-miR-6735-3p, hsa-miR-6737-5p, hsa-miR-6739-3p, hsa-miR-6739-5p, hsa-miR-6740-3p, hsa-miR-6740-5p, hsa-miR-6743-5p, hsa-miR-6747-5p, hsa-miR-6754-5p, hsa-miR-6756-5p, hsa-miR-6765-5p, hsa-miR-6766-5p, hsa-miR-6775-5p, hsa-miR-6777-3p, hsa-miR-6795-5p, hsa-miR-6805-5p, hsa-miR-6808-5p, hsa-miR-6812-5p, hsa-miR-6817-3p,
hsa-miR-6818-5p, hsa-miR-6819-5p, hsa-miR-6827-3p, hsa-miR-6831-5p, hsa-miR-6832-3p, hsa-miR-6836-5p, hsa-miR-6838-5p, hsa-miR-6839-3p, hsa-miR-6849-3p, hsa-miR-6853-3p, hsa-miR-6860, hsa-miR-6867-5p, hsa-miR-6868-3p, hsa-miR-6870-5p, hsa-miR-6873-3p, hsa-miR-6882-3p, hsa-miR-6884-5p, hsa-miR-6887-3p, hsa-miR-6887-5p, hsa-miR-6892-3p, hsa-miR-6893-5p, hsa-miR-7-1-3p, hsa-miR-7-2-3p, hsa-miR-7-5p, hsa-miR-708-3p,
hsa-miR-7106-5p, hsa-miR-7107-5p, hsa-miR-7108-3p, hsa-miR-7109-3p, hsa-miR-7110-3p, hsa-miR-7111-5p, hsa-miR-7112-3p, hsa-miR-7114-3p, hsa-miR-7152-5p, hsa-miR-7155-5p, hsa-miR-7156-5p, hsa-miR-7157-5p, hsa-miR-7159-3p, hsa-miR-7160-5p, hsa-miR-744-5p, hsa-miR-759, hsa-miR-766-3p, hsa-miR-766-5p, hsa-miR-769-3p, hsa-miR-7703, hsa-miR-8063, hsa-miR-8066, hsa-miR-8068, hsa-miR-8074, hsa-miR-8485,
hsa-miR-877-3p, hsa-miR-887-5p, hsa-miR-889-5p, hsa-miR-891b, hsa-miR-892c-5p, hsa-miR-9-5p, hsa-miR-92a-1-5p, hsa-miR-92a-2-5p, hsa-miR-92a-3p, hsa-miR-92b-3p, hsa-miR-93-5p, hsa-miR-936, hsa-miR-939-3p, hsa-miR-940, hsa-miR-96-5p, hsa-miR-98-5p
